Organism: Homo sapiens
Source: Orphanet rare diseases and associated genes

Associated genes (1):
- GATA2 (GATA binding protein 2): disease-causing germline mutation(s), PMID:21765025 PMID:21670465

Disease: GATA2 deficiency spectrum
A rare genetic primary immunodeficiency characterized by profound circulating monocytopenia, B- and NK-cell lymphopenia and severe dentritic cell decrease, which manifests clinically with disseminated mycobacterial and viral infections, as well as opportunistic fungal and parasitic infections and frequent pulmonary alveolar proteinosis. Predisposition to developping myeloid neoplasms is associated.
Identifier: ORPHA:228423
Parent terms: is a Non-syndromic congenital phagocyte functional defect
